Organism: Homo sapiens
Source: Enrichr library BioPlex 2017
Set type: proteins that physically interact with the named protein or belong to its complex
Resource: http://bioplex.hms.harvard.edu/

Genes (25):
- TMED6 (transmembrane p24 trafficking protein 6)
- NCEH1 (neutral cholesterol ester hydrolase 1)
- MPPE1 (metallophosphoesterase 1)
- CHST6 (carbohydrate sulfotransferase 6)
- GABRD (gamma-aminobutyric acid type A receptor subunit delta)
- PTH1R (parathyroid hormone 1 receptor)
- ADPGK (ADP dependent glucokinase)
- KCNK16 (potassium two pore domain channel subfamily K member 16)
- SLC22A13 (solute carrier family 22 member 13)
- CHRNA9 (cholinergic receptor nicotinic alpha 9 subunit)
- PLA2G12B (phospholipase A2 group XIIB)
- OR2S2 (olfactory receptor family 2 subfamily S member 2)
- MANSC1 (MANSC domain containing 1)
- IL9R (interleukin 9 receptor)
- ADAM21 (ADAM metallopeptidase domain 21)
- CHSY3 (chondroitin sulfate synthase 3)
- CLEC1A (C-type lectin domain family 1 member A)
- GRIA3 (glutamate ionotropic receptor AMPA type subunit 3)
- CHRND (cholinergic receptor nicotinic delta subunit)
- ZACN (zinc activated ion channel)
- EGFL8 (EGF like domain multiple 8)
- TMED3 (transmembrane p24 trafficking protein 3)
- PKD2L2 (polycystin 2 like 2, transient receptor potential cation channel)
- GABRE (gamma-aminobutyric acid type A receptor subunit epsilon)
- SLC17A2 (solute carrier family 17 member 2)

Gene list: CCPG1
